Organism: Canis lupus familiaris
Source: Gene Ontology annotations
Aspect: biological process
Evidence codes: IBA biological aspect of ancestor; IEA electronic annotation

Genes annotated directly (2):
- AMD1 (adenosylmethionine decarboxylase 1): involved in, IEA
- SRM (spermidine synthase): involved in, IEA

Genes annotated directly: involved in, IEA; IBA (4):
A0A8I3QGQ6 A0A8I3RX35 A0A8I3S269 SMS

GO term: spermine biosynthetic process
The chemical reactions and pathways resulting in the formation of spermine, a polybasic amine found in human sperm, in ribosomes and in some viruses and involved in nucleic acid packaging.
Identifier: GO:0006597
Synonyms: spermine anabolism; spermine biosynthesis; spermine formation; spermine synthesis
Parent terms: is a polyamine biosynthetic process; is a spermine metabolic process
